sulfur dioxide
Homo sapiens, DSigDB

Evidence: text mining of abstracts

Genes named with it (6):
- AAT2 (Aortic aneurysm, familial thoracic 2): PMID 24373994, 21969216, 22020076, 23524260, 21300352, 24853429
- EDN1 (endothelin 1): PMID 23742109, 20148748, 20148748, 22486345, 19823174
- GPX1 (glutathione peroxidase 1): PMID 20733562, 22265681, 22771435, 23738842, 20571963, 23629152
- IL6 (interleukin 6): PMID 20056584, 20056584, 23801594, 25048919, 20833756, 20833756
- MPO (myeloperoxidase): PMID 22265681, 23025405, 25097893, 23376232, 22771435, 23801594
- CFB (complement factor B): PMID 23215631, 23593262, 20364315, 24003125, 20000315, 24669947
